Organism: Rattus norvegicus
Source: Gene Ontology annotations
Aspect: biological process
Evidence codes: IEA electronic annotation; ISO sequence orthology

Genes annotated directly (2):
- Bccip (BRCA2 and CDKN1A interacting protein): involved in, IEA; ISO
- Wnt11 (Wnt family member 11): involved in, IEA; ISO

Further genes annotated to more specific terms (9):
Arx, Ascl1, Bmp2, Fgf2, Fgf8, Insm1, Pax4, Rfx6, Wnt4

GO term: neuroendocrine cell differentiation
The process in which a relatively unspecialized cell acquires specialized structural and/or functional features of a neuroendocrine cell. A neuroendocrine cell is a cell that receives input form a neuron which controls the secretion of an endocrine substance.
Identifier: GO:0061101
Parent terms: is a neuron differentiation; is a neuroepithelial cell differentiation
Child terms with annotated genes: thyroid-stimulating hormone-secreting cell differentiation (4); lung neuroendocrine cell differentiation (1); stomach neuroendocrine cell differentiation (1); carotid body glomus cell differentiation (1); adrenal chromaffin cell differentiation (2); intestinal enterochromaffin enteroendocrine cell differentiation (1); intestinal type G enteroendocrine cell differentiation (1); intestinal type D enteroendocrine cell differentiation (2)
